# Alstrom syndrome

Organism: Mus musculus
Source: Rat Genome Database disease ontology annotations
Evidence codes: IAGP association of genotype and phenotype; IMP mutant phenotype; ISO sequence orthology

A syndrome that is characterized by multiorgan dysfunction. The key features are childhood obesity, blindness due to congenital retinal dystrophy, and sensorineural hearing loss with autosomal recessive inheritance and has material basis in mutations in the ALMS1 gene.

Genes annotated directly (4):
- Alms1 (ALMS1, centrosome and basal body associated): IAGP from MouseDO; IAGP PMID:16513793; IMP PMID:16000322; 6 more | susceptibility, ISO PMID:11941369
- Ctla4 (cytotoxic T-lymphocyte-associated protein 4): ISO from ClinVar PMID:25741868
- Kcnh2 (potassium voltage-gated channel, subfamily H (eag-related), member 2): ISO from ClinVar PMID:25741868
- Tango2 (transport and golgi organization 2): ISO from ClinVar PMID:25741868

Identifier: DOID:0050473
Synonyms: ALMS; ALSS; Alstrom's syndrome; Alstrom Hallgren syndrome; Alstroms syndrome
Parent terms: is a autosomal recessive disease; is a ciliopathy; is a retinitis pigmentosa; is a syndrome; is a motor peripheral neuropathy
